Ritscher-Schinzel syndrome 2
Rattus norvegicus, Alliance of Genome Resources disease annotations

A Ritscher-Schinzel syndrome that has material basis in mutation in the CCDC22 gene on chromosome Xp11.

Identifier: DOID:0060572
Synonyms: CCDC22-RELATED CONDITION; RTSC2
Parent terms: is a Ritscher-Schinzel syndrome; is a X-linked recessive disease; is a intellectual disability
Evidence codes: IEA electronic annotation

Associated genes (1):
- Ccdc22 (CCC complex scaffolding subunit CCDC22): implicated via orthology, IEA based on CCDC22 (Hsa)
